Gene set: dimerization
Species: Homo sapiens
Database: Harmonizome dataset Phosphosite Textmining Biological Term Annotations
Set type: biological term
Association: protein-biological term associations by occurrence of biological term in abstracts of publications describing phosphosite on protein
Measurement: association by text-mining

Genes (339):
AANAT, ACE, ADRB2, AHSG, AIP, AKT1, AKT1S1, AKT2, ANXA2, APC, APLF, AR, ARHGAP22, ARHGEF7, ARNT, ATF2, ATIC, ATM, BACE1, BAD, BAK1, BANF1, BARD1, BATF, BAX,
BCL2, BCL2L1, BCR, BIRC5, BMAL1, BMP15, BRAF, BRCA1, CABYR, CACNA1H, CAMK2A, CARM1, CASP2, CASP8, CASR, CAV2, CBL, CBLB, CCNA2, CCNE1, CD79A, CDC25B, CDC25C, CDC42BPA, CDC5L,
CDCA8, CDH1, CDK11B, CDK2, CDK5R1, CDK7, CDK9, CDKN1B, CEBPA, CEBPB, CEBPE, CENPA, CFL1, CFTR, CGA, CHEK1, CHEK2, CHUK, CIITA, CLEC1B, CLOCK, CNP, CREB1, CRHR1, CRYAB,
CSF1R, CSF2RB, CTBP1, CTTN, DAPK2, DARS1, DAXX, DCTN6, DDIT3, DEK, DLC1, DOK1, DYNLL1, EGFR, EIF2AK2, EIF2S1, EIF4E, ELK1, EPOR, ERBB2, ERBB3, ERBB4, ESR1, ESR2, EVL,
FBXO4, FBXW7, FLNA, FLOT2, FLT3, FLT4, FOS, FSCN1, GABBR2, GABPA, GABRG2, GAD2, GCH1, GHR, GNB1, GORASP1, GP1BB, GPI, GRIA2, GSK3B, GSN, GUCY1A1, H2AX, H3C1, HAND1,
HDAC6, HEXIM1, HIF1A, HNF1A, HNF4A, HNRNPD, HSF1, HSP90AA1, HSP90AB1, HSPB1, HSPB6, ICAM1, ID3, IFI16, IFNAR1, IKBKB, IKBKG, IL21R, IL6ST, INPP5D, INSR, IRAK1, IRF2, IRF3, IRF5,
IRF7, IRF8, ITGB3, JAK2, JDP2, JUN, JUNB, JUND, KCNH2, KCNK2, KDR, KEAP1, KIDINS220, KIT, KRT18, LCP2, LIMK1, LIMK2, LRRK2, MAFA, MAP2K1, MAP2K2, MAP2K4, MAP3K11, MAP3K2,
MAP3K4, MAP3K5, MAPK1, MAPK14, MAPK3, MAPK8, MAPK8IP1, MAPKAPK2, MAPRE3, MAT1A, MAX, MCM2, MDC1, MDM2, MDM4, MEF2A, MEF2C, MET, MLXIPL, MST1R, MTOR, MXD1, MYC, MYF5, NABP2,
NBN, NEDD4L, NEK2, NEK6, NEK9, NEUROD1, NF2, NFKB1, NFKBIA, NHERF1, NOS1, NOS3, NR0B2, NR1H3, NR1I2, NR4A1, NRP1, NSF, ODF1, OSBP, OSMR, PAH, PAK1, PDC, PDCD6IP,
PDCL, PDE4D, PDE6G, PDGFRA, PDGFRB, PDPK1, PDX1, PFKFB1, PFN1, PGR, PHKB, PI4KB, PIK3R1, PIN1, PLA2G4A, POLH, POLR2A, PPARG, PPP1R13L, PPP1R2, PPP1R9A, PRH1, PRH2, PRKAA1, PRKCI,
PRKDC, PRL, PRLR, PSIP1, PTK2, PTPRE, PYGM, RACK1, RAF1, RARA, RB1, RCAN1, RELA, RELB, RET, RIGI, RNF20, RNF40, ROCK2, RPS6, RPS6KA1, RPS6KB1, RPTOR, RUNX2, RXRA,
SAV1, SDC2, SDC4, SDCBP, SF1, SH3GLB1, SHC1, SIT1, SLBP, SLK, SNCA, SOD1, SP1, SPI1, SPIN1, SPRY2, SPTB, SPTBN1, SRC, SRF, STAT1, STAT2, STAT3, STAT5A, STAT5B,
STAT6, STING1, STK24, STK4, STMN1, STMN2, SUDS3, SUPT5H, SYN1, TAL1, TBCB, TBK1, TBX21, TCF3, TEK, TERF1, TGFBR2, TK1, TLR5, TNIP1, TP53, TRHR, TRIM32, TSC1, TTK,
TUBA1C, TUBB, USP7, VASP, VIM, XPA, XRCC1, XRCC4, XRCC5, XRCC6, YWHAB, YWHAH, YWHAQ, YWHAZ
